# Myeloid cell, Thymus

Organism: Homo sapiens
Source: CellMarker 2.0
Tissue: Thymus
Condition: normal

Marker genes (3):
- CD68 (CD68 molecule): experiment (PMID 35422106)
- FUT4 (fucosyltransferase 4): reported as CD15; experiment (PMID 35422106)
- ITGAX (integrin subunit alpha X): experiment (PMID 35422106)

Cell Ontology: CL:0000763
Papers: Membrane marker selection for segmenting single cell spatial proteomics data. Nature communications 2022 (PMID 35422106)
